# tom

Organism: Homo sapiens
Source: Harmonizome dataset GeneRIF Biological Term Annotations
Set type: biological term
Association: gene-biological term associations from literature-supported statements describing functions of genes
Measurement: association by literature curation

Genes (13):
SAMM50 MTX2 TOMM70 PINK1 MTX1 BAX HTR1A GGA1 TOMM7 TOMM22 TOMM40 COMT BID
